Organism: Mus musculus
Source: miEAA, GO Annotations indirect mature

microRNAs (22):
mmu-miR-3097-3p, mmu-miR-1967, mmu-miR-425-5p, mmu-miR-709, mmu-miR-34b-5p, mmu-miR-379-5p, mmu-miR-329-3p, mmu-miR-26a-5p, mmu-miR-717, mmu-miR-466i-3p, mmu-miR-466f-3p, mmu-miR-132-3p, mmu-miR-669f-3p, mmu-miR-582-5p, mmu-miR-804, mmu-miR-212-3p, mmu-miR-1839-5p, mmu-miR-15a-5p, mmu-miR-298-5p, mmu-miR-467f, mmu-miR-362-3p, mmu-miR-1193-5p

microRNA set: cadmium ion transmembrane transport (GO:0070574)
